Kinase: SMG1 (SMG1 nonsense mediated mRNA decay associated PI3K related kinase)
Organism: Homo sapiens
Source: KEA3, mentha library
Content: binding partners from mentha

Interacting proteins (34):
EEF2, EGFR, EIF4A2, EIF4A3, ELAVL1, EPHA1, GSPT1, GSPT2, HAUS2, HSP90AA1, HSP90B1, HSPA4, HTR6, MAGOH, NCBP2, PABPC1, POLR2E, PRKCI, RBM8A, RUVBL1, RUVBL2, SMG1, SMG7, SMG8, SMG9,
SNAPIN, TELO2, TTI1, TUBA1A, TUBG1, UPF1, UPF2, UPF3A, UPF3B
